Gene list: KYSE150
Species: Homo sapiens
Database: Harmonizome dataset DepMap CRISPR Gene Dependency
Description: Esophageal Squamous Cell Carcinoma cell line (Cancer Dependency Map)
Link: https://depmap.org/portal/cell_line/ACH-000855
Set type: cell line
Association: gene-cell line associations by sensitivity of cell line to gene knockdown
Measurement: relative cell proliferation

Genes (331):
GALNT17 GRM3 PCLO FAM50B ZNF804B FZD1 HEPACAM2 PDK4 CALCR SEMA3E ELAPOR2 GARIN4 PON3 NECTIN3 SEMA3D PON2 TEX47 SEMA3C CCL26 COL1A2 HIP1 GPA33 LCE3B C8orf34 OR1N1
OR5M8 ABCB1 GSAP MAGI2 ADAM22 VPS37D NMNAT2 CLDN3 TP53I11 STX1A SLC5A1 CALN1 NRXN1 COMMD9 LIMK1 C18orf32 RAB11FIP5 OR5W2 TFPI2 OR13C5 ZBTB7C COL25A1 MT1H AKAP14 CLDN4
PRF1 PON1 DYNC1I1 CACNA2D1 MTARC2 FGF5 MYLIP MTX2 CLCA2 ACTBL2 KCTD7 ACAA2 HINT2 ABCB4 TP53BP1 CCER1 MLXIPL SYNPO2 GTF2IRD1 TBL2 GPX7 TMEM270 CHRM5 ERICH3 KRTAP23-1
TRABD2B TPST1 SGCE MAST4 GSTA4 SLC9A4 MARCO GADD45G FZD9 SSC4D CASTOR2 MARCHF7 DSCAM ALDH1A1 VWA3B ESM1 SLC5A9 ANK2 MYO18B CFAP206 CTNNA2 OR9G1 OR5F1 OR5AN1 HOXD4
SPATA31A3 FAM177A1 SRI SLC1A7 CAPRIN1 CDK14 GZMK CRB1 PEG10 CHRNA1 OR4B1 TMCO6 SELP PARM1 TBX18 APBA1 C11orf91 PHGR1 FAM13A CASQ1 TRIM50 FRMD7 CACHD1 SOWAHB LOC105375355
PNMA6A ZBED2 PTGER3 ATP6V0E1 NPL METTL27 IL17F ALX1 PDE4B ZNF511 CASD1 ALX4 SYT13 PRDM14 TACR3 SPTA1 YWHAG NCK2 GFOD2 SLC35C1 PHF21A COL19A1 GRID2 HSPA13 STYXL2
SLC37A2 CCDC184 MPZL1 DUOX1 DIRAS3 PCDH10 SLAMF8 GSC2 LCE4A SOWAHD RHOH TNFRSF19 RASD2 BICC1 FUT1 FIBIN SNX18 AUTS2 PMVK EPB41L5 SSTR1 RIT2 ATP8B2 HGF ADRA2B
TNFSF8 SLC41A3 RPE65 RXRG ZNF80 CD36 LAT2 STAB2 IMPG2 SPINT1 SULF1 KLF9 ODAPH PFDN4 ARL13B ARID3B SLAMF9 ADGRG7 OR5AS1 SLC22A7 ARL9 ZNF138 BMF FBLN7 MIF
DNAJC19 METAP1D NGRN ADAP2 BRIP1 FABP1 TUBB4A ARF6 HEMK1 BRINP2 CCL3L3 ZNF236 HPCAL4 KIAA1549L ABHD11 ERV3-1 SLC2A10 NDN CGB7 IQCK CHRNA9 RAB35 OR10R2 FGL2 FCRL5
APOBEC3A SFXN5 KLK3 FRMPD2 OR1L4 KCNJ3 ANGPTL1 OR8U1 CFAP69 PFKFB2 SLC25A27 OR6C75 ASB4 COL15A1 RFWD3 CES5A KNCN KDR EGF FMN1 UNC13B DUSP18 SULT1C2 LGALS9B DLX4
COL5A2 F2 H2AP ELL2 BOC RNF220 VMA21 CXCR4 CHST3 SREBF1 KLHL26 DNAJC30 UGT8 PEX16 ABRAXAS1 RUNDC3B WSCD2 RNF11 RGS9BP OR5D14 KRT39 RPTN TSHR WDFY4 DEFB113
CRIP3 PKHD1 THNSL2 PTPN12 CYB5B CLHC1 PDZK1IP1 ZP3 IGSF1 UNC5B SCAND3 PCSK5 MRPL1 FHL2 ARMC5 CCK MEA1 PRKACA ABCC11 ZP2 CACNA1I ENOPH1 CDCP2 IGLL1 SEMA4C
FCRLA ZKSCAN2 NPAS3 ABI3 NT5E TPD52L3 DTX4 MMP11 LDLR DHH BHLHE22 C6orf141 NXPH2 CRNN GPR39 CD93 EVA1A OR9A2 CACNA1G CCDC157 RIMS3 SPATA32 STARD7 OR5D16 GPRIN3
C1orf162 CSRP2 GBP2 COX18 RRAGC ASB17
